NCIH1793_LUNG
Homo sapiens, Harmonizome dataset CCLE Cell Line Proteomics

Lung Adenocarcinoma cell line (Cancer Cell Line Encyclopedia)

Link: https://depmap.org/portal/cell_line/NCIH1793_LUNG
Set type: cell line
Association: gene-cell line associations by differential expression of genes across cell lines
Measurement: protein expression by mass spectrometry

Genes (341):
SERPINC1, SCN11A, NUDT16L1, PTPRA, DSC2, KIAA2013, CD14, TOX4, HPS3, PRMT7, STARD9, SEPTIN3, RFX5, FMN1, MTNAP1, SPPL2B, FBXO45, CDS1, COL6A2, FRRS1, HMGCS2, TCEAL3, ZFAND6, RAB20, NDUFS6,
ADGRF1, ENTR1, TOMM5, CEBPD, PLSCR3, SGSM3, CPPED1, WAS, CEP63, MPHOSPH8, NCKAP1, CNTLN, SELENOM, HNMT, TRMT2B, MIS12, SET, EPB41L5, CPSF1, KRT12, LMBR1, PPIA, UPF2, AAMP, SIVA1,
NHSL1, MUC4, SZT2, CALB2, NDUFB3, ACP3, IARS2, ATG4C, CDCA7, SIRT5, MOB3A, TMEM132A, ATP5F1A, UBR2, ZNF574, TRIM8, NFE2L1, LYSMD1, FUBP1, GOLM2, GLE1, UEVLD, SELENOT, ADPRS, CIB1,
GSTZ1, MSN, NFATC2IP, SNRPD3, MTX2, GTF3A, DLG1, NUP43, ZEB2, ZFP91, SLC25A21, ALDH18A1, VARS1, THNSL1, CARM1, SSU72, TALDO1, A1CF, KTN1, USP7, TRMT2A, CXorf38, SLC25A22, SELENOH, NIPSNAP3B,
MYL12A, SYNCRIP, CC2D1B, CYCS, STK39, COPS6, TMEM63B, HNRNPA3, CPD, STN1, DIPK2A, SETMAR, UNC93B1, TFAP2B, NFRKB, PAN2, EHMT1, MAP4, TBC1D23, CLSTN1, MREG, MAP2K7, SPC24, EIF1AX, EXOSC8,
FKBP5, MYO5A, LSM14B, DDX19B, SEPTIN5, TMEM67, MAST4, LARP4B, ABCD1, EIF4G2, GBA1, DPEP1, TFDP1, MED31, MAPK12, POLR3GL, CDK12, GSTO1, H1-3, FKRP, SFT2D2, CEP120, GLCE, MARCHF7, USP1,
PNMA2, FABP5, ZNF827, HLA-C, AFAP1L1, MNAT1, PAG1, CARD11, CNPY3, TLN1, BKGD, PRR14L, POLR1F, RPAP3, KRT79, NOC4L, PSME3, DDB2, POM121, RHOC, PPRC1, HAGH, DLG3, MYO18A, MAN2C1,
ADCY3, FAM20B, EPRS1, ENPP4, PHGDH, TICRR, SPRY4, FBXO3, ITSN2, FAM91A1, DHRS11, GFOD2, ADAR, RPS3, DCAF8L2, TNFRSF10D, RPL3, HDHD3, SP6, CCPG1, ALS2, SERPINB4, NEK3, PTPN18, ARHGAP25,
COX19, EPHB4, ANKRD50, BCL10, DHRS7B, TAF1C, HDAC9, ZNF385A, RAB4A, LYZ, NPEPPS, CHTF18, DLST, AKAP13, POP5, ZCCHC9, PRR11, XPNPEP1, PPM1B, SUMO3, SRCAP, PCIF1, ZNF687, HBS1L, IFT56,
ALDH3A2, TP53, ARHGAP27, FUS, TCAF1, PTS, MLF2, ESRP2, ADH5, ZBTB9, DHCR7, RAN, N4BP2L2, PLXNA1, CYB5R4, G3BP1, MUS81, ASCC1, OGFOD2, PARP10, TTC13, PPP3CB, LAS1L, PTRH2, PPM1E,
BCL7A, CBX8, ZNF143, COL4A2, RUNX2, PDPK1, DARS2, THBS3, FIP1L1, GID4, RAB3A, HSD17B4, NARS2, KRT3, NOL8, TCF12, DBT, NIPBL, TMX3, RRP36, TMEM120B, C1RL, PELI3, SETD1B, NUDT4,
ATP13A1, STRN4, GNG12, NOL9, SERPINI1, PPAN, SLC38A10, HACD3, NELFCD, IDI1, PSPC1, PRPSAP1, CEP170B, VRK2, TNRC6C, ADAP1, NPLOC4, GCA, MTPAP, PSMC4, GTF2H4, ZBTB21, HERC5, SCARB1, FAM162A,
NHS, PEX6, PROS1, TTC9C, DHX40, RBM25, DOCK6, COQ9, RBM5, HSPH1, BHMT, PIK3R2, F13A1, HIKESHI, TBL3, JAG2, MICOS10, APOE, FAF2, GALNT5, RRAGB, AP3B1, TCP1, CCT3, PITX1,
DYRK1A, POLR1E, SLC23A2, TIMM10B, COX6A1, IQCN, GOT2, RPF2, CARS1, RAB6A, ME2, ASH1L, ZFC3H1, TAF9, MIS18BP1, BRD2
